Organism: Mus musculus
Source: miEAA, NPInter precursor

microRNAs (2):
mmu-mir-29a, mmu-mir-451a

microRNA set: Tdh
